Organism: Homo sapiens
Source: Enrichr library Rare Diseases AutoRIF ARCHS4 Predictions
Set type: genes associated with a disease
Resource: https://amp.pharm.mssm.edu/geneshot/

Genes (200):
TMEM63B, ZC3H12A, HLA-A, SCAMP2, SIGLEC1, RAB35, HCLS1, APH1A, HCK, KCNQ1, MAPKAPK2, CTSZ, STAT3, HLA-E, GRK2, IL4R, EHD1, SQOR, MAPK13, ARHGEF1, STAT6, BCL3, EHBP1L1, ADORA2A, HLA-B,
GAK, TNFRSF14, TNFRSF1B, EFHD2, IL13RA1, FBRS, RPS6KA1, ARHGAP4, ARAP1, USF2, RXRA, FOSL2, ARHGEF11, IFNGR2, FURIN, GMIP, LRP10, PML, TAP1, GBP2, MINK1, SLC15A3, SECTM1, PRKCD, TRIM25,
PARP12, RELB, TRIP10, ANXA11, GRN, PNPLA6, TEP1, CD4, KHNYN, PFKFB3, PIK3R5, CCR5, N4BP1, HELZ2, NLRC5, CSK, MOGS, TMEM259, PPP1R18, ZDHHC5, EML3, SDF4, TNIP1, PHRF1, SPSB1,
UPF1, TRAF1, CYBA, ELL, STX11, RIN3, TYK2, CTSD, RASSF5, TICAM1, STXBP2, AMPD3, NINJ1, MGAT1, CTDSP1, OSCAR, TMEM127, TOM1, TYMP, CTSH, MAN2B1, ARHGAP27, SPI1, CAPZB, NBEAL2,
HLA-DRB1, VASP, TPCN1, SLC12A7, GNAI2, LILRB4, PPP6R1, ELF4, ZNF710, TJP2, RAPGEF1, NFKB1, ICAM1, TNFRSF1A, LILRB2, CREG1, FCGRT, KLF13, EHD4, TMBIM1, MAP3K11, PACSIN2, CFB, SIRPA, TGOLN2,
SRC, WDR81, TRAPPC10, MYO9B, PTPN1, SUN2, PLEKHM2, ARHGEF2, C1QC, CD68, TBC1D2B, LAP3, MBD2, TGFB1, ISY1-RAB43, TPP1, ARHGEF18, DNM2, GAA, MVP, STK40, MYO1G, CH507-9B2.1, GRINA, GRAMD1A,
CEBPB, PTPN6, ACSL1, PILRA, PLEKHO2, SEPTIN9, RNF19B, PSAP, NFKBIE, SH3BP1, IFFO2, MLLT6, NOD2, TCIRG1, ABCD1, LIMK2, TNFAIP2, RIPK1, H6PD, EMILIN2, CAPN1, ANAPC2, OGFR, LAMP1, SBNO2,
IL10RA, PIM3, FLII, AP5B1, NIPAL4, PARP10, NUCB1, UNC93B1, CLCN7, SELENOP, LAPTM5, CRYBG1, CHMP4B, LGALS9, LITAF, CYTH1, TLN1, IRF5, RHOG, DHX58, PPARD, MOB3C, RAB5C, NFKB2, PIK3AP1

Set: Pemphigus
